SLC25A12 (Homo sapiens): relations recorded in curated interaction databases

SLC25A12 interacts with AATK (IntAct/BioGRID) [PMID 25852190]; ACAD9 (BioGRID) [PMID 32877691]; ACOT2 (BioGRID) [PMID 32877691]; AFG3L2 (BioGRID) [PMID 32877691]; AGK (BioGRID) [PMID 32877691]; AIFM1 (IntAct/BioGRID) [PMID 29568061, 32877691, 34079125]; AK2 (BioGRID) [PMID 32877691]; AKAP5 (IntAct/BioGRID) [PMID 26496610]; ANKRD55 (BioGRID) [PMID 31620119]; APBB1 (IntAct) [PMID 24284412]; APOO (BioGRID) [PMID 32877691]; APOOL (BioGRID) [PMID 32877691]; ARHGAP21 (BioGRID) [PMID 32203420]; ARL6IP5 (BioGRID) [PMID 32877691]; ARMC5 (BioGRID) [PMID 35687106]; ASXL1 (BioGRID) [PMID 32683582]; ATAD3A (BioGRID) [PMID 32877691]; ATAD3B (BioGRID) [PMID 32877691]; ATF2 (IntAct/BioGRID) [PMID 22304920]; ATG16L1 (BioGRID) [PMID 30196744]; ATP5IF1 (BioGRID) [PMID 32877691]; ATP5PB (BioGRID) [PMID 32877691]; BCAR1 (BioGRID) [PMID 33001583]; BRD7 (BioGRID) [PMID 30940648]; BRD9 (BioGRID) [PMID 31753913].
SLC25A12 interacts with CACYBP (BioGRID) [PMID 32877691]; CARS2 (BioGRID) [PMID 32877691]; CCDC51 (BioGRID) [PMID 32877691]; CCNF (BioGRID) [PMID 36114006]; CDC34 (BioGRID) [PMID 29564676]; CDCA3 (BioGRID) [PMID 32877691]; CEP128 (IntAct/BioGRID) [PMID 26638075]; CEP89 (IntAct/BioGRID) [PMID 26638075]; CFTR (IntAct/BioGRID) [PMID 26618866, 36012204]; CHCHD3 (BioGRID) [PMID 32877691]; CHCHD4 (BioGRID) [PMID 32877691]; CHCHD6 (BioGRID) [PMID 22939629, 32877691]; CIT (BioGRID) [PMID 31586073]; CKMT1A (BioGRID) [PMID 32877691]; CKMT1B (BioGRID) [PMID 32877691]; CLEC16A (BioGRID) [PMID 36538041]; CLPB (BioGRID) [PMID 32877691]; CLPP (BioGRID) [PMID 32628020]; CNIH4 (BioGRID) [PMID 32877691]; COA3 (IntAct) [PMID 23260140]; COA7 (BioGRID) [PMID 32877691]; COX11 (BioGRID) [PMID 32877691]; COX14 (IntAct/BioGRID) [PMID 29568061]; COX15 (BioGRID) [PMID 32877691]; COX4I1 (IntAct/BioGRID) [PMID 29568061, 32877691, 34079125].
SLC25A12 interacts with COX5A (BioGRID) [PMID 32877691]; COX5B (BioGRID) [PMID 32877691]; COX6A1 (BioGRID) [PMID 32877691]; COX6B1 (BioGRID) [PMID 32877691]; COX6C (BioGRID) [PMID 32877691]; COX7A2 (BioGRID) [PMID 32877691]; CPOX (BioGRID) [PMID 32877691]; CST9L (BioGRID) [PMID 33961781]; CYC1 (BioGRID) [PMID 32877691]; DHFR (BioGRID) [PMID 32877691]; DHX30 (BioGRID) [PMID 32877691]; DIABLO (BioGRID) [PMID 32877691]; DICER1 (IntAct) [PMID 21858095]; DLST (BioGRID) [PMID 32877691]; DNAJA2 (BioGRID) [PMID 33961781]; DVL2 (BioGRID) [PMID 34299191]; E2F4 (BioGRID) [PMID 35253629]; ECH1 (IntAct) [PMID 29426014]; EGLN3 (BioGRID) [PMID 26972000]; EMC1 (BioGRID) [PMID 27342126]; ENDOG (BioGRID) [PMID 32877691]; EPN1 (BioGRID) [PMID 33961781]; ESR2 (BioGRID) [PMID 29509190]; ETFA (BioGRID) [PMID 32877691]; EXOG (BioGRID) [PMID 32877691].
SLC25A12 interacts with EZH2 (BioGRID) [PMID 36517590]; FAM162A (BioGRID) [PMID 32877691]; FBXO43 (IntAct/BioGRID) [PMID 30021884]; FBXO6 (BioGRID) [PMID 22268729]; FMOD (BioGRID) [PMID 33961781]; GHITM (BioGRID) [PMID 32877691]; GJA1 (BioGRID) [PMID 35391932]; GLO1 (BioGRID) [PMID 32877691]; GNAS (BioGRID) [PMID 22939629]; GPD2 (BioGRID) [PMID 32877691]; GRWD1 (BioGRID) [PMID 29991511]; HAX1 (BioGRID) [PMID 32877691]; HCCS (BioGRID) [PMID 32877691]; HIF1AN (BioGRID) [PMID 26972000]; HIGD2A (BioGRID) [PMID 32877691]; HK1 (BioGRID) [PMID 31536960]; HSPB1 (BioGRID) [PMID 30669930, 32877691]; HTRA2 (IntAct/BioGRID) [PMID 31617661, 32877691]; HTT (IntAct) [PMID 17500595]; IMMP1L (IntAct/BioGRID) [PMID 31617661]; IMMP2L (IntAct/BioGRID) [PMID 31617661]; IMMT (BioGRID) [PMID 26344197, 32877691]; JUN (IntAct) [PMID 25609649]; JUND (IntAct/BioGRID) [PMID 20195357]; KIAA1191 (BioGRID) [PMID 32877691].
SLC25A12 interacts with LACTB (IntAct/BioGRID) [PMID 31617661, 32877691]; LMBR1L (BioGRID) [PMID 31073040]; LONP1 (BioGRID) [PMID 32877691]; LOXL2 (BioGRID) [PMID 31409639]; LRPPRC (BioGRID) [PMID 32877691]; LRRC25 (BioGRID) [PMID 33961781]; MAP1B (BioGRID) [PMID 35777956]; MAPT (IntAct) [PMID 35063084]; MAVS (IntAct) [PMID 31767682]; METTL14 (BioGRID) [PMID 36597993]; MGARP (BioGRID) [PMID 33961781]; MICU1 (BioGRID) [PMID 32877691]; MICU2 (BioGRID) [PMID 32877691]; MIX23 (BioGRID) [PMID 32877691]; MLF1 (BioGRID) [PMID 32877691]; MLF2 (BioGRID) [PMID 32877691]; MPC2 (BioGRID) [PMID 32877691]; MRPL18 (BioGRID) [PMID 32877691]; MRPL24 (BioGRID) [PMID 32877691]; MRPL4 (BioGRID) [PMID 32877691]; MRPL58 (IntAct/BioGRID) [PMID 20186120]; MRPS14 (BioGRID) [PMID 32877691]; MRPS2 (BioGRID) [PMID 32877691]; MRPS22 (BioGRID) [PMID 32877691]; MRPS31 (BioGRID) [PMID 32877691].
SLC25A12 interacts with MRPS9 (BioGRID) [PMID 32877691]; MT-CO2 (BioGRID) [PMID 32877691]; MTCH2 (BioGRID) [PMID 32877691]; MTX2 (BioGRID) [PMID 32877691]; MYC (IntAct/BioGRID) [PMID 17314511, 29467282, 36708875]; NAAA (BioGRID) [PMID 33961781]; NBR1 (BioGRID) [PMID 33226137]; NCSTN (IntAct/BioGRID) [PMID 26496610]; NDUFA11 (BioGRID) [PMID 32877691]; NDUFA13 (BioGRID) [PMID 32877691]; NDUFA4 (BioGRID) [PMID 27499296]; NDUFA5 (BioGRID) [PMID 32877691]; NDUFA8 (BioGRID) [PMID 32877691]; NDUFAF1 (BioGRID) [PMID 32877691]; NDUFB10 (BioGRID) [PMID 32877691]; NDUFB11 (BioGRID) [PMID 32877691]; NDUFB7 (BioGRID) [PMID 32877691]; NDUFS1 (BioGRID) [PMID 32877691]; NDUFS3 (BioGRID) [PMID 32877691]; NDUFV1 (BioGRID) [PMID 32877691]; NDUFV3 (BioGRID) [PMID 32877691]; NEURL4 (IntAct) [PMID 29426014]; NF2 (BioGRID) [PMID 26549023]; NFKB1 (IntAct) [PMID 25609649]; NHLRC2 (BioGRID) [PMID 30397336].
SLC25A12 interacts with NNT (BioGRID) [PMID 31536960, 32877691]; NR2C2 (BioGRID) [PMID 30463901]; NUDCD2 (BioGRID) [PMID 32877691]; NUDCD3 (BioGRID) [PMID 32877691]; NUDT16L1 (BioGRID) [PMID 32877691]; OCIAD1 (BioGRID) [PMID 32877691]; OGDH (BioGRID) [PMID 32877691]; OMA1 (IntAct/BioGRID) [PMID 31617661]; OPA1 (BioGRID) [PMID 32877691]; PAEP (IntAct/BioGRID) [PMID 26496610]; PAFAH1B2 (IntAct) [PMID 26496610]; PARL (IntAct/BioGRID) [PMID 31617661]; PCSK9 (BioGRID) [PMID 23085658]; PELO (IntAct/BioGRID) [PMID 17353931]; PHB1 (IntAct/BioGRID) [PMID 31767682, 32877691]; PHB2 (IntAct/BioGRID) [PMID 31767682, 32877691, 34079125]; PHLDA3 (IntAct/BioGRID) [PMID 17353931]; PLEKHA4 (BioGRID) [PMID 31091453]; PMPCA (BioGRID) [PMID 32877691]; PNKP (IntAct/BioGRID) [PMID 17353931]; PRC1 (BioGRID) [PMID 31586073]; PRKN (BioGRID) [PMID 35509820]; PTGES2 (BioGRID) [PMID 32877691]; PUSL1 (BioGRID) [PMID 32877691]; RAB5IF (IntAct/BioGRID) [PMID 17353931].
SLC25A12 interacts with RAD51D (IntAct/BioGRID) [PMID 34591612]; RDH13 (BioGRID) [PMID 32877691]; RECQL4 (BioGRID) [PMID 29229926]; RHOA (BioGRID) [PMID 26344197]; RIPK4 (IntAct/BioGRID) [PMID 26972000]; RPN2 (BioGRID) [PMID 36168628]; RYBP (IntAct) [PMID 34316702]; SAMM50 (BioGRID) [PMID 32877691]; SCO1 (IntAct/BioGRID) [PMID 29568061, 32877691]; SCO2 (BioGRID) [PMID 32877691]; SFTPA2 (BioGRID) [PMID 33961781]; SFXN1 (IntAct/BioGRID) [PMID 29568061, 34079125]; SFXN4 (BioGRID) [PMID 32877691]; SH2D3C (IntAct/BioGRID) [PMID 31980649]; SHISA8 (BioGRID) [PMID 32877691]; SHMT2 (BioGRID) [PMID 32877691]; SLC16A11 (IntAct) [PMID 28666119]; SLC25A13 (IntAct/BioGRID) [PMID 28514442, 32877691, 33961781]; SLC25A24 (BioGRID) [PMID 32877691]; SLC25A25 (BioGRID) [PMID 32877691]; SLC25A51 (BioGRID) [PMID 32877691]; SMAD3 (IntAct/BioGRID) [PMID 18729074]; SMIM12 (BioGRID) [PMID 32877691]; SOX2 (BioGRID) [PMID 34732716]; SPRTN (BioGRID) [PMID 33567341].
SLC25A12 interacts with SPRYD7 (BioGRID) [PMID 33961781]; SRGAP2 (BioGRID) [PMID 19041431]; SYNJ2BP (BioGRID) [PMID 31536960]; TIMM13 (BioGRID) [PMID 32877691]; TIMM23 (BioGRID) [PMID 32877691]; TIMM29 (BioGRID) [PMID 32877691]; TIMM50 (BioGRID) [PMID 32877691]; TIMM8A (BioGRID) [PMID 32877691]; TIMM8B (BioGRID) [PMID 32877691]; TIMMDC1 (BioGRID) [PMID 32877691]; TM9SF4 (IntAct/BioGRID) [PMID 26496610]; TMPO (BioGRID) [PMID 28902428]; TNIP1 (BioGRID) [PMID 36898370]; TOMM40 (BioGRID) [PMID 32877691]; TOMM70 (BioGRID) [PMID 32877691]; TRABD (BioGRID) [PMID 32877691]; TRIAP1 (BioGRID) [PMID 32877691]; TRIM28 (BioGRID) [PMID 29955894]; TRIM67 (BioGRID) [PMID 36215168]; TTC19 (BioGRID) [PMID 32877691]; TXNRD1 (BioGRID) [PMID 31536960]; UFL1 (BioGRID) [PMID 32807901]; UQCC6 (BioGRID) [PMID 32877691]; VAPA (IntAct/BioGRID) [PMID 26496610]; WWOX (BioGRID) [PMID 30619736].
SLC25A12 interacts with YME1L1 (IntAct/BioGRID) [PMID 31617661, 32877691]; YTHDF1 (BioGRID) [PMID 33961781]; ZNF746 (BioGRID) [PMID 25315684]; ZRANB1 (BioGRID) [PMID 33853758].